Chronic hepatic failure
Homo sapiens, Human Phenotype Ontology gene annotations

Identifier: HP:0100626
Synonyms: Chronic liver failure
Parent terms: is a Hepatic failure

Genes with this phenotype in their diseases (14):
- ALDOB (aldolase, fructose-bisphosphate B): Hereditary fructose intolerance (ORPHA:469, occasional)
- BMP6 (bone morphogenetic protein 6): Symptomatic form of HFE-related hemochromatosis (ORPHA:465508, occasional)
- CC2D2A (coiled-coil and C2 domain containing 2A): Joubert syndrome with hepatic defect (ORPHA:1454, occasional)
- GPR35 (G protein-coupled receptor 35): Primary sclerosing cholangitis (ORPHA:171, occasional)
- HADHA (hydroxyacyl-CoA dehydrogenase trifunctional multienzyme complex subunit alpha): Mitochondrial trifunctional protein deficiency (ORPHA:746, frequent)
- HADHB (hydroxyacyl-CoA dehydrogenase trifunctional multienzyme complex subunit beta): Mitochondrial trifunctional protein deficiency (ORPHA:746, frequent)
- HFE (homeostatic iron regulator): Symptomatic form of HFE-related hemochromatosis (ORPHA:465508, occasional)
- INPP5E (inositol polyphosphate-5-phosphatase E): Joubert syndrome with hepatic defect (ORPHA:1454, occasional)
- MST1 (macrophage stimulating 1): Primary sclerosing cholangitis (ORPHA:171, occasional)
- RPGRIP1L (RPGRIP1 like): Joubert syndrome with hepatic defect (ORPHA:1454, occasional)
- SEMA4D (semaphorin 4D): Primary sclerosing cholangitis (ORPHA:171, occasional)
- SP110 (SP110 nuclear body protein): Hepatic veno-occlusive disease-immunodeficiency syndrome (ORPHA:79124, occasional)
- TCF4 (transcription factor 4): Primary sclerosing cholangitis (ORPHA:171, occasional)
- TMEM67 (transmembrane protein 67): Joubert syndrome with hepatic defect (ORPHA:1454, occasional)
